Organism: Rattus norvegicus
Source: miEAA, GO Annotations indirect mature

microRNAs (1):
- rno-miR-34a-3p

microRNA set: estrogen metabolic process (GO:0008210)
